ACSL1
Homo sapiens, miEAA, NPInter mature

microRNAs (68):
hsa-miR-101-3p, hsa-miR-1179, hsa-miR-124-3p, hsa-miR-1244, hsa-miR-1251-5p, hsa-miR-1253, hsa-miR-1258, hsa-miR-130a-3p, hsa-miR-130b-3p, hsa-miR-1324, hsa-miR-134-5p, hsa-miR-142-3p, hsa-miR-143-3p, hsa-miR-146b-3p, hsa-miR-15a-3p, hsa-miR-15b-3p, hsa-miR-16-1-3p, hsa-miR-186-3p, hsa-miR-195-3p, hsa-miR-202-3p, hsa-miR-2116-3p, hsa-miR-2117, hsa-miR-218-1-3p, hsa-miR-223-3p, hsa-miR-2278,
hsa-miR-301a-3p, hsa-miR-301b-3p, hsa-miR-3118, hsa-miR-3153, hsa-miR-34a-3p, hsa-miR-34b-3p, hsa-miR-34c-3p, hsa-miR-3666, hsa-miR-369-3p, hsa-miR-374a-3p, hsa-miR-374b-3p, hsa-miR-424-3p, hsa-miR-4255, hsa-miR-4273, hsa-miR-4295, hsa-miR-4303, hsa-miR-449a, hsa-miR-449b-3p, hsa-miR-449c-3p, hsa-miR-454-3p, hsa-miR-497-3p, hsa-miR-515-3p, hsa-miR-516a-3p, hsa-miR-516b-3p, hsa-miR-519e-3p,
hsa-miR-541-3p, hsa-miR-543, hsa-miR-556-3p, hsa-miR-567, hsa-miR-573, hsa-miR-595, hsa-miR-613, hsa-miR-636, hsa-miR-642a-5p, hsa-miR-643, hsa-miR-645, hsa-miR-655-3p, hsa-miR-657, hsa-miR-766-3p, hsa-miR-875-3p, hsa-miR-922, hsa-miR-93-3p, hsa-miR-943
